# PURPURIN CTD 00003820

Organism: Homo sapiens
Source: Enrichr library DSigDB
Set type: genes related to a drug: targets, kinase assay hits, perturbation signatures and literature links
Resource: http://tanlab.ucdenver.edu/DSigDB/DSigDBv1.0/

Genes (42):
- AHR (aryl hydrocarbon receptor)
- ALOX15 (arachidonate 15-lipoxygenase)
- BRCA1 (BRCA1 DNA repair associated)
- CASP6 (caspase 6)
- CBX1 (chromobox 1)
- CRHBP (corticotropin releasing hormone binding protein)
- CRHR2 (corticotropin releasing hormone receptor 2)
- CTDSP1 (CTD small phosphatase 1)
- CYP1A1 (cytochrome P450 family 1 subfamily A member 1)
- CYP1A2 (cytochrome P450 family 1 subfamily A member 2)
- CYP1B1 (cytochrome P450 family 1 subfamily B member 1)
- CYP2A6 (cytochrome P450 family 2 subfamily A member 6)
- CYP2E1 (cytochrome P450 family 2 subfamily E member 1)
- DAGLB (diacylglycerol lipase beta)
- DNMT1 (DNA methyltransferase 1)
- DRD3 (dopamine receptor D3)
- FEN1 (flap structure-specific endonuclease 1)
- HCRTR1 (hypocretin receptor 1)
- HPGD (15-hydroxyprostaglandin dehydrogenase)
- HSD17B10 (hydroxysteroid 17-beta dehydrogenase 10)
- IDH1 (isocitrate dehydrogenase (NADP(+)) 1)
- KAT2A (lysine acetyltransferase 2A)
- KDM4A (lysine demethylase 4A)
- KDM4E (lysine demethylase 4E)
- MAPK1 (mitogen-activated protein kinase 1)
- MAPT (microtubule associated protein tau)
- MMP14 (matrix metallopeptidase 14)
- NFE2L2 (NFE2 like bZIP transcription factor 2)
- PADI4 (peptidyl arginine deiminase 4)
- PAFAH1B3 (platelet activating factor acetylhydrolase 1b catalytic subunit 3)
- PIN1 (peptidylprolyl cis/trans isomerase, NIMA-interacting 1)
- PLA2G7 (phospholipase A2 group VII)
- PLK1 (polo like kinase 1)
- POLH (DNA polymerase eta)
- POLI (DNA polymerase iota)
- POLK (DNA polymerase kappa)
- PRMT1 (protein arginine methyltransferase 1)
- RECQL (RecQ like helicase)
- RNASEH1 (ribonuclease H1)
- TRA (T cell receptor alpha locus)
- USP1 (ubiquitin specific peptidase 1)
- VDR (vitamin D receptor)
